GO term: system development
Species: Rattus norvegicus
Database: Gene Ontology annotations
Description: The process whose specific outcome is the progression of an organismal system over time, from its formation to the mature structure. A system is a regularly interacting or interdependent group of organs or tissues that work together to carry out a given biological process.
Identifier: GO:0048731
Parent terms: is a anatomical structure development; part of multicellular organism development
Child terms with annotated genes: skeletal system development (550); urogenital system development (72); vasculature development (585); immune system development (200); nervous system development (2353); central nervous system development (1172); peripheral nervous system development (86); ventricular system development (36); limbic system development (187); preganglionic parasympathetic fiber development (20); endocrine system development (169); exocrine system development (65); autonomic nervous system development (52); enteric nervous system development (15); sympathetic nervous system development (24); parasympathetic nervous system development (22); sensory system development (485); digestive system development (191); pharyngeal system development (34); respiratory system development (312); hepaticobiliary system development (273); reproductive system development (437); renal system development (398); circulatory system development (1056)
Aspect: biological process
Further genes annotated only to more specific terms: 3930
Evidence codes: IBA biological aspect of ancestor; IEA electronic annotation

Genes annotated directly (2):
- Dppa2 (developmental pluripotency-associated 2): involved in, IBA
- Dppa4 (developmental pluripotency associated 4): involved in, IBA

Genes annotated directly: involved in, IEA (77):
Vcan, Insm1, Hnf1b, Inhba, Lhx9, Casp9, Insr, Sim2, Pax4, Egr3, Inha, Foxe3, Naglu, Sall2, Casp14, Mia3, Acvr1, Pax2, Igsf3, Kif26b, Fzd5, Wnt2, Pgf, Lepr, Fbxw7,
Casp4, Dhh, Atoh1, Hes5, Jarid2, Ube3a, Sema3c, Foxf1, Ntrk3, Kif26a, Hoxb3, Fbn2, Actl6a, Tnn, Sim1, Itga3, Wnt7b, Wnt2b, Ift54, Apaf1, Casp2, Notch2, Atoh7, Dll4, Bmper,
Cer1, Asz1, Rab23, Ush2a, Foxp2, Chrd, Cd44, Ctns, Foxf2, Casp1, Bmp5, Pitx2, Wnt7a, Lhx2, Rasa1, Jam3, Pspn, Lhx1, Foxe1, Nup133, Foxp1, Casp7, Lhx5, Atp7a, Cacna1c,
Scn5a, Casp12
